LHX1
Homo sapiens, miEAA, miRTarBase mature

microRNAs (4):
hsa-miR-141-3p, hsa-miR-200a-3p, hsa-miR-302c-5p, hsa-miR-552-5p
